heterotopia
Homo sapiens, Harmonizome dataset HPO Gene-Disease Associations

Link: http://compbio.charite.de/hpoweb/showterm?id=HP:0002282
Set type: phenotype
Association: gene-phenotype associations by mapping disease genes to disease phenotypes
Measurement: association by data aggregation

Genes (17):
ARFGEF2 ASXL1 DHCR7 EPG5 FGFR3 FLNA FMR1 GPSM2 HYLS1 KAT6B MED12 OFD1 PAFAH1B1 PEX1 RNU4ATAC TUBA1A WDR62
